DYNLT1
Homo sapiens, Harmonizome dataset Pathway Commons Protein-Protein Interactions

dynein, light chain, Tctex-type 1. This gene encodes a component of the motor complex, cytoplasmic dynein, which transports cellular cargo along microtubules in the cell. The encoded protein regulates the length of primary cilia which are sensory organelles found on the surface of cells. The protein encoded by this gene interacts with viral proteins, like the minor capsid protein L2 of human papillomavirus, and is required for dynein-mediated delivery of the viral nucleic acid to the host nucleus. This protein interacts with oncogenic nucleoporins to disrupt gene regulation and cause leukemic transformation. Pseudogenes of this gene are present on chromosomes 4 and 17. Alternative splicing results in multiple transcript variants encoding different isoforms. [provided by RefSeq, Apr 2014] (NCBI Entrez Gene Database, 6993)

Link: http://www.ncbi.nlm.nih.gov/gene/6993
Set type: interacting protein
Association: protein-protein associations from low-throughput or high-throughput protein-protein interaction data
Measurement: association by data aggregation

Genes (44):
AARSD1, APP, BAG3, BDNF, BMPR2, CUL3, DOC2A, DOC2B, DVL1, DVL2, DYNC1H1, DYNC1I1, DYNC1I2, DYNC1LI1, DYNC1LI2, DYNLL1, DYNLRB1, FOLR1, GIPC1, HECTD1, HSPB1, HSPB9, IRS4, NGF, NRF1,
NSUN2, NTRK1, NTRK2, PPP1R12A, PVR, RAD21, RAVER1, RGS19, SERPINH1, SLC25A10, SOD1, SVIL, TROAP, TUBA1A, TUBA3C, TXN, UBC, VDAC1, YES1
